microRNA set: negative regulation of G protein-coupled receptor internalization (GO:1904021)
Species: Homo sapiens
Database: miEAA, GO Annotations indirect mature

microRNAs (4):
hsa-miR-155-5p hsa-miR-193b-3p hsa-miR-34a-5p hsa-miR-484
